Organism: Rattus norvegicus
Source: Gene Ontology annotations
Aspect: biological process
Evidence codes: IEA electronic annotation; ISO sequence orthology

Genes annotated directly (1):
- Acat1 (acetyl-CoA acetyltransferase 1): involved in, IEA; ISO

GO term: propionyl-CoA biosynthetic process
The chemical reactions and pathways resulting in the formation of propionyl-CoA.
Identifier: GO:1902860
Synonyms: propionyl-CoA anabolism; propionyl-CoA biosynthesis; propionyl-CoA formation; propionyl-CoA synthesis
Parent terms: is a fatty-acyl-CoA biosynthetic process; is a propionyl-CoA metabolic process
